Organism: Schizosaccharomyces pombe
Source: Gene Ontology annotations
Aspect: molecular function
Evidence codes: EXP inferred from experiment; IBA biological aspect of ancestor; IDA direct assay; IEA electronic annotation; ISO sequence orthology; NAS non-traceable author statement

Genes annotated directly (12):
- rfc2 (DNA replication factor C complex subunit Rfc2): enables, IDA PMID:11313455
- rfc1 (DNA replication factor C complex subunit Rfc1): enables, IDA PMID:11313455
- lid2 (Lid2 complex histone demethylase subunit Lid2): enables, IDA PMID:18957202
- pol1 (DNA-directed DNA polymerase alpha catalytic subunit POL1): enables, IDA (happens during DNA damage response) PMID:12514100; IBA
- mcm4 (MCM DNA helicase complex subunit Mcm4): enables, IDA PMID:10747035; IDA PMID:11854402
- caf1 (CCR4-NOT core DEDD family RNase subunit Caf1): enables, EXP (occurs in chromosome, subtelomeric region) PMID:28404620
- rad17 (RFC-like checkpoint protein Rad17): enables, IDA PMID:11313455
- rsc1 (RSC complex bromodomain subunit Rsc1): enables, IEA; IBA
- lem2 (LEM domain nuclear inner membrane protein Heh1/Lem2): enables, IDA PMID:26744419; IEA
- dna2 (DNA replication endonuclease-helicase Dna2): enables, IDA (happens during replication fork processing; occurs in nuclear replication fork) PMID:22682245
- tos4 (transcription factor): enables, ISO
- cdc45 (DNA replication pre-initiation complex subunit Cdc45): enables, IDA (happens during mitotic S phase) PMID:19109429; IBA

Genes annotated directly: enables, IBA (42):
abo1, abo2, ada2, alp5, arp42, ccp1, chp1, chp2, cnd2, cut14, fft1, fft2, fft3, hrp1, hrp3, laf1, laf2, mcb1, mcl1, mhf1, mis4, mit1, mst1, mst2, nap1,
nap2, noc3, paf1, phf1, phf2, psc3, rad21, rec11, rec8, rsc4, snf21, snf22, swd2, swd22, swi6, taf2, vid21

Genes annotated directly: enables, IEA (4):
man1, mcm2, orc1, snt2

Complexes and other annotated entities (4):
- DNA replication factor C complex, ctf18 variant: enables, NAS PMID:20505337
- Nuclear mitotic cohesin complex: enables, NAS PMID:11069892
- RITS transcriptional silencing complex: enables, NAS PMID:14704433
- RSC chromatin remodelling complex: enables, NAS PMID:18622392

Further genes annotated to more specific terms (37):
alp13, ani1, arp6, atf1, cdc10, clr4, dcr1, dpb3, dpb4, gcn5, hip1, hip3, lsd1, lsd2, nup85, pap1, pcr1, php2, pob3, pwp1, rec27, rsc7, rtt106, set3, set9,
sfc1, sfc3, sfc4, sfc6, slm9, SPOM_SPAC29B12.11C, spt16, spt6, ssn6, taf10, vps71, yox1

GO term: chromatin binding
Binding to chromatin, the network of fibers of DNA, protein, and sometimes RNA, that make up the chromosomes of the eukaryotic nucleus during interphase.
Identifier: GO:0003682
Parent terms: is a binding
Child terms with annotated genes: chromatin DNA binding (11); nucleosome binding (24); euchromatin binding (2); promoter-specific chromatin binding (8)
